Gene list: TG(22:6(4Z,7Z,10Z,13Z,16Z,19Z)/20:3n6/22:6(4Z,7Z,10Z,13Z,16Z,19Z))
Species: Homo sapiens
Database: Harmonizome dataset HMDB Metabolites of Enzymes
Link: http://www.hmdb.ca/metabolites/HMDB55929
Set type: metabolite
Association: protein-metabolite associations by manual literature curation
Measurement: association by literature curation

Genes (34):
CES1, PLB1, APOA4, CEL, PNLIPRP1, MGLL, PNLIP, LIPE, APOA5, CETP, DGAT1, LIPF, LIPC, APOE, APOB, CPT1A, CPT1B, DGAT2, PNLIPRP2, LIPG, MOGAT3, CPT2, MTTP, SLC27A1, LPL,
MOGAT1, APOA1, P4HB, PNPLA4, APOC3, MOGAT2, PNPLA3, CD36, LIPA
